Gene set: cell division site
Species: Homo sapiens
Database: Harmonizome dataset COMPARTMENTS Text-mining Protein Localization Evidence Scores
Description: The eventual plane of cell division (also known as cell cleavage or cytokinesis) in a dividing cell. In Eukaryotes, the cleavage apparatus, composed of septin structures and the actomyosin contractile ring, forms along this plane, and the mitotic, or meiotic, spindle is aligned perpendicular to the division plane. In bacteria, the cell division site is generally located at mid-cell and is the site at which the cytoskeletal structure, the Z-ring, assembles. (Gene Ontology, GO_0032153)
Set type: cellular component
Association: protein-cellular component associations from automated text-mining of biomedical literature
Measurement: association by text-mining

Genes (218):
CASR PTH CARS1 ANLN NPSR1 ECT2 SEPTIN5 PTHLH RACGAP1 GPRC6A FMN1 MYL12A PLK1 ACKR5 PSTPIP1 VDR PLEKHG6 KIF23 KIF14 AURKB KIF20A INCENP GRM1 RDX CDK1
CDC14A PRC1 KIF12 STK38 MYLK FLNA CALB2 LPAR5 CEP126 MSN SEPTIN2 KRT4 EZR CDC42 TJP1 ARHGEF11 DIAPH3 FGF23 CARS2 RNF19A ZFP62 SEPTIN7 MYLK3 PVALB CYP27B1
TRPC1 GPR84 RAB11FIP3 CXADR NUDC SEPTIN1 STC1 CALB1 KCNJ16 URB2 EXOC7 LIMA1 ARF6 PIGN MEN1 FFAR4 ALKBH4 PITPNM1 RGS4 EXOC1 ARHGAP35 PTPA STARD9 TBL1X TNFAIP1
FOXP4 KIF20B LIMK1 CEP55 AQP2 SMR3B CALM3 CALM2 CALM1 MASTL MOB1B CALCA FYN SVIL CGN SLC25A16 FSCN1 ARHGAP1 MAPK14 GPS1 SPIRE1 ITPR3 BUD13 HMCN1 PFN1
KIF4A TBL1Y ITPR1 EVL TUBA1A MAST4 ALX1 NANOS1 WAS KIF2B MOB1A PTPN18 KL ROCK2 KCNJ10 CA3 STRN4 DNM2 SPIRE2 UNC45A KLHL2 EXOC5 NUMA1 LIMK2 AKT1
PFN2 PPME1 DES GNAQ DCTN1 IFT27 GAST NFAT5 LCMT1 CDH1 CHFR KAZN RAB11A WIPF1 TJP3 CSPP1 PIK3CB MIF4GD ZBTB48 VPS41 MARK2 PLCG1 TNF MOB2 MELK
DNAH8 TRIP10 STK24 BGLAP GFAP EMX2 CAV1 SLC25A3 CA2 PCNA TRPV5 KIF2C IFT46 TJP2 FSCN3 FFAR2 PFN4 GPR119 HLA-DMA EXOC2 FSCN2 BCAP31 RHOD RAP2B MGAM
EMX1 FLNB TUBD1 PPP1CC EXOSC8 STAMBP SAR1A ARF3 GCM2 GARS1 ALMS1 RAB1B BAIAP2L1 MCF2 BDP1 CLIP1 MYH2 SKA3 WDR62 PSD CAMLG SRC ARHGAP18 SH3PXD2A STARD13
LRG1 IVL NLRP2 PRKCD PPP1R1A F2 DGAT2L6 TUBE1 YKT6 RAC3 RAC1 SERPINA4 LGALS13 KMT2E AMPH RAB11FIP1 KIFC3 CALR
